Organism: Mus musculus
Source: miEAA, NPInter mature

microRNAs (4):
- mmu-miR-339-5p
- mmu-miR-338-3p
- mmu-miR-199b-5p
- mmu-miR-199a-5p

microRNA set: NONMMUG030454
